# negative regulation of negative chemotaxis (GO:0050925)

Organism: Mus musculus
Source: miEAA, GO Annotations indirect mature

microRNAs (14):
mmu-miR-19b-3p, mmu-miR-223-3p, mmu-miR-136-5p, mmu-miR-340-5p, mmu-miR-541-5p, mmu-miR-3065-5p, mmu-miR-30e-5p, mmu-miR-301b-3p, mmu-miR-148b-3p, mmu-miR-297a-5p, mmu-miR-148a-3p, mmu-miR-181a-5p, mmu-miR-17-5p, mmu-miR-152-3p
